mRNA dihydrouridine synthase activity
Rattus norvegicus, Gene Ontology annotations

Catalysis of the reaction: mRNA-uracil + NAD(P)+ = mRNA-dihydrouridine + NAD(P)H+ + H+.

Identifier: GO:0106414
Parent terms: is a RNA dihydrouridine synthase activity
Aspect: molecular function
Evidence codes: IEA electronic annotation; ISO sequence orthology; ISS sequence or structural similarity

Genes annotated directly (1):
- Dus3l (dihydrouridine synthase 3-like): enables, ISS; IEA; ISO
